Gene set: cos
Species: Homo sapiens
Database: Harmonizome dataset GeneRIF Biological Term Annotations
Set type: biological term
Association: gene-biological term associations from literature-supported statements describing functions of genes
Measurement: association by literature curation

Genes (15):
ANGPT2, ANXA2, CHRNE, GNL3, HTR5A, JAK3, JUN, MGAT5B, MMP9, PROS1, RETNLB, S100A10, TEK, TRIM63, TSHR
